# Erythema elevatum diutinum

Organism: Homo sapiens
Source: Enrichr library Rare Diseases AutoRIF ARCHS4 Predictions
Set type: genes associated with a disease
Resource: https://amp.pharm.mssm.edu/geneshot/

Genes (200):
ABCA7, ABHD17A, ADA2, ADAM8, ADCY7, ADGRE5, AKNA, ANAPC2, ANXA11, AOAH, AP5B1, APBB1IP, APOBR, ARAP1, ARHGAP25, ARHGAP27, ARHGAP30, ARHGAP4, ARHGAP45, ARHGEF1, ARHGEF18, ARHGEF2, ARRB2, ATP2A3, BCL3,
CARMIL2, CCDC88B, CCDC88C, CD3E, CD4, CD53, CDC42SE1, CLASRP, CLCN7, CORO1A, CORO7, CRTC2, CSK, CSNK1G2, CTDSP1, CYBA, CYTH1, CYTH4, DCAF15, DEF6, DENND1C, DENND4B, DGKZ, DNAH1, DNM2,
DOCK2, DOCK8, EFHD2, EHBP1L1, ELF4, EML3, ENGASE, FAM53B, FBRS, FERMT3, FMNL1, FURIN, GAK, GMIP, GNAI2, GPSM3, GRK2, GRK6, HCK, HCLS1, HLA-A, HLA-B, HLA-E, IKZF1, IL10RA,
IL16, IL17RA, IL4R, IL6R, INPP5D, ISY1-RAB43, ITGAL, ITGAM, ITGAX, JAK3, KCNAB2, KDM2A, KHNYN, KLF13, KLF2, LAPTM5, LCP1, LCP2, LENG8, LGALS9, LIMD2, LRCH4, LSP1, MAN2B1, MAP3K11,
MAP3K3, MGAT1, MLLT6, MPEG1, MYO1F, MYO1G, MYO9B, NADK, NBEAL2, NCKAP1L, NLRC5, NOP53, NRROS, NUP210, OGFR, OSCAR, PACS1, PARP10, PARVG, PBX2, PIK3CD, PIK3R5, PITPNM1, PLCB2, PLEKHO2,
PPM1M, PPP1R18, PPP1R9B, PPP6R1, PRKCD, PSD4, PTK2B, PTPN6, RAB43, RAC2, RAPGEF1, RASA3, RASAL3, RASGRP2, RASSF5, RELB, RELT, REXO1, RHOG, RIN3, RNF166, RPS6KA1, RUNX3, SASH3, SBNO2,
SELPLG, SEPTIN9, SF1, SH3BP1, SH3TC1, SIPA1, SMAP2, SPI1, STAT5A, STAT5B, STAT6, STK40, STX11, STXBP2, SUN2, SYK, TAP1, TBC1D10C, TBC1D2B, TCIRG1, TEP1, TGFB1, TGOLN2, THEMIS2, TLN1,
TMC6, TMC8, TMEM127, TMEM259, TMEM63A, TNFRSF14, TNFRSF1B, TRABD, TRAPPC10, TRAPPC14, TTC7A, TYK2, TYMP, UBA7, UNC13D, UNC93B1, UPF1, USF2, VASP, VSIR, WAS, WDR81, WDTC1, WIPF1, ZAP70
